# ZNF195 (zinc finger protein 195)

Organism: Homo sapiens
Source: ChEA3 tissue library, innate immunity
Content: genes co-expressed with the factor in samples of this tissue

Co-expressed genes (300):
ZNF814, DLEU1, TSEN2, ZNF544, THOC2, ZNF234, DDX10, DHODH, ZNF37A, WDR73, PUM3, RPUSD2, SEPTIN14, TRUB2, CPSF6, MRPL3, QSOX2, STAG3L3, PEX3, NOX5, CNOT2, RGR, STAG3L2, TTC16, MPV17L,
ANKLE1, ORC2, DPH5, RP11-286N22.8, ECD, DUXAP9, TAF4B, TMEM131L, RIOK1, FYB2, TRMT10B, TMEM156, EIF3M, NAPG, ZNG1A, MRRF, ADGB, RPL23A, CCDC138, ADH4, OR13I1P, MTF2, TIMM23B, NOP58, NUP88,
TRIM13, CMSS1, MITD1, SF3A3, CNTRL, NOC3L, TEX15, PCDHA9, METTL5, NDUFAF7, RP11-266I3.1, ALG11, LGSN, LTO1, ZNF480, TRPV3, XRCC2, ZNF551, ANKRD18A, CCDC66, RPS4X, CDCA7L, SSBP1, UIMC1, CENPT,
ADAT2, RP1-296G17.3, ZNF826P, KCNG4, ZNF850, GRK7, FNBP1P1, ZNF345, SMG1P5, PROSER3, AKAP8, P2RY10, RP11-252A24.2, ZNF225, DRC3, IZUMO1, MCTP2, CH17-472G23.2, TAS2R30, RANBP17, CTD-2026D20.3, KIAA2012, MRPL42, LINC02210, POLR2J3,
BMS1P22, PDP2, SERTAD4BP, POLR1G, RCL1, RBM28, RPSAP12, U2SURP, ZNF207, SEC14L4, ERVK3-1, MTO1, ZNF7, C5orf63, TUT4, SENP8, EIF2S3, ZNF85, SEPTIN7P2, RDH13, RBM26, ENPP6, MAK16, FSAF1, MSH5,
RP11-242D8.2, MTND1P10, KRR1, RP11-583F2.1, PPHLN1, RP11-759F5.1, TADA1, OR7E94P, SRP72, TIPIN, TAMM41, RP11-313P13.4, SYCP3, ZNF419, DXO, GTPBP10, SLC1A6, DR1, SNRPD1, RP11-1264N5.1, ZNF273, CTC-559E9.6, RTRAF, RPL17, FUNDC2P4,
ZNF562, LYRM7, ZNF493, ZNF383, PTPRQ, RP11-504P24.3, ITGB3BP, RPL18A, ZNF121, CHAF1B, MIS18A, RP11-308D16.2, OTUD6A, RP4-800G7.2, TRAPPC2, EEF1B2, SLC28A2, INTS7, A2ML1, CPN2, DKC1, CAMKMT, HAUS5, SCLY, EIF3E,
DDX50P1, KIAA0825, HSD17B13, MRPL9, ZNF506, RAD51C, MRPL48, CRYBB2P1, CDC123, PRPF40A, WBP2NL, C4orf36, GRPEL2, ZNF610, MKRN9P, ARHGAP15, TEX35, GLIPR1L1, RP11-619A10.1, SIM2, PTPN3, TAF1D, UTP6, TMC7, TASP1,
RNPS1, SF3B6, RSL1D1, AL136097.1, TESMIN, ZNF483, RP4-814D15.2, BRIX1, PARGP1, SLC60A2, N4BP2L2, RPL3, AC026248.1, BNIP3P28, ZNF701, AC004057.1, FAAP24, LCLAT1, PYROXD1, ZNF284, SPDYE5, BCAS4, GPATCH4, OCIAD2, AL365202.1,
C2CD4A, RP11-212D19.4, RP11-617J18.1, L3MBTL2, ZNF37BP, PTCD3, RPS3, PIM2, VRK1, RP1-261D10.1, DTWD1, FBXO16, BRAP, ASB11, ANKRD7, KCNRG, SPDYE16, RP11-384K6.6, DGKE, CHP2, HELB, SLC27A5, ZNF429, PCDHB13, OR1AB1P,
EIF3H, RACK1, UBE3D, FSD2, TIGD1, ZNF669, IQCF3, FXN, ARHGAP11B, SNRPA, PROM2, PON3, MRPS5, RBMX, TIMM44, RP11-188C12.2, LHFPL5, STAP1, TCTN1, ZNF790, FAM169BP, POLE3, CASP2, AGAP7P, KIF6,
AL365181.1, WASH5P, EXOSC3, ZNF486, RP5-1063M23.3, HCFC1, HYPK, AC008686.1, PRR3, ISL2, TUBGCP4, GPR83, WDR12, RP11-231P20.6, HNRNPA3P11, BFSP2, UCHL5, CRACR2A, NUDT5, AGBL3, PLA2G2C, SPDYE2, C1orf141, ZNF843, RP5-961K14.2
